Set: Bilateral Wilms Tumor
Species: Homo sapiens
Database: Harmonizome dataset DisGeNET Gene-Disease Associations
Link: https://www.disgenet.org/browser/0/1/0/C2930471
Set type: disease
Association: gene-disease associations curated from genetic association studies
Measurement: genetic association by data aggregation from genome-wide association and other genetic association studies

Genes (30):
- CTNNB1 (catenin beta 1)
- BUB1B (BUB1 mitotic checkpoint serine/threonine kinase B)
- TP53 (tumor protein p53)
- WT1 (WT1 transcription factor)
- IGF2 (insulin like growth factor 2)
- XPO5 (exportin 5)
- TRIP13 (thyroid hormone receptor interactor 13)
- GPC4 (glypican 4)
- DICER1 (dicer 1, ribonuclease III)
- MAP3K4 (mitogen-activated protein kinase kinase kinase 4)
- DROSHA (drosha ribonuclease III)
- ASXL1 (ASXL transcriptional regulator 1)
- BCORL1 (BCL6 corepressor like 1)
- BRCA2 (BRCA2 DNA repair associated)
- SIX1 (SIX homeobox 1)
- ARID1A (AT-rich interaction domain 1A)
- SIX2 (SIX homeobox 2)
- VHL (von Hippel-Lindau tumor suppressor)
- GLIPR1 (GLI pathogenesis related 1)
- AMER1 (APC membrane recruitment protein 1)
- BCOR (BCL6 corepressor)
- NONO (non-POU domain containing octamer binding)
- COL6A3 (collagen type VI alpha 3 chain)
- REST (RE1 silencing transcription factor)
- GPC3 (glypican 3)
- MAX (MYC associated transcriptional regulator X)
- CAT (catalase)
- DGCR8 (DGCR8 microprocessor complex subunit)
- MYCN (MYCN proto-oncogene, bHLH transcription factor)
- MLLT1 (MLLT1 super elongation complex subunit)
